Disease: melanoma and neural system tumor syndrome
Species: Homo sapiens
Database: GenCC gene-disease validity submissions
Identifier: MONDO:0007967

Genes (1):
- CDKN2A (cyclin dependent kinase inhibitor 2A): limited (autosomal dominant, Ambry Genetics)
